Organism: Homo sapiens
Source: DGIdb

Targets (5):
- LPAR1 (lysophosphatidic acid receptor 1): agonist; GuideToPharmacology
- ADORA2B (adenosine A2b receptor): inhibitor; GuideToPharmacology
- ADORA2A (adenosine A2a receptor): inhibitor; GuideToPharmacology
- LPAR3 (lysophosphatidic acid receptor 3): agonist; GuideToPharmacology
- LPAR2 (lysophosphatidic acid receptor 2): agonist; GuideToPharmacology

Compound: CPX
